JRK (Jrk helix-turn-helix protein)
Homo sapiens, ChEA3 tissue library, brain

Content: genes co-expressed with the factor in samples of this tissue

Co-expressed genes (300):
OR7C2, ZNF702P, FCN2, RP11-275A14.1, TBC1D3F, SLC25A6P2, FBXW12, LGALS7B, CEP95, RAG2, THUMPD3P1, ZBTB32, TBC1D3P2, EIF3IP1, AF011889.5, ZNF532, ARID2, CSPG4P10, RP11-885B4.2, KRTAP5-2, WASH5P, ZSWIM8, MROH1, CSPG4P11, AC213203.1,
PTPRS, CROCC, ZBTB45P1, CCDC125, SZT2, LDHA, EXOC7, NUMA1, RP11-463M14.1, RP11-508N22.9, NEURL4, DDX17, AC093724.2, CWF19L1, INTS3, TUBB, PPP2R5C, AC027682.1, RP11-20P5.2, MCTS2, SIGLEC8, MTMR4, AKR1B10P2, R3HDM2, PRRC2B,
NAPSA, PRSS51, CICP14, KMT2D, DDHD1, IL7, RPL7P2, C10orf71, RP11-206L10.2, MED12, MAN2C1, RP11-403I13.4, RP11-708L7.7, DCHS1, FER, DUXAP9, OR3A3, RP3-465N24.5, PIK3R6, WDR27, GOLGA8B, OR5BK1P, TPTEP1, FAM25A, RP11-337C18.4,
SHB, TPH2, UVSSA, CTD-2547E10.6, LGALS9DP, RP11-506K19.1, RP11-382B18.5, UGT2A3, SPINK13, RBMY2FP, RP11-351O2.2, DUXAP8, GADL1, OOSP1, ABCC4, C20orf204, TPCN2, RP11-403I13.9, PKD1P6, POLR2J3, KHDRBS2, RP11-124L9.2, DNM1P51, OSBPL9P4, ZNF471,
UGT2B17, RP11-958N24.1, ASCL5, RP11-588H23.5, GHRL, CELSR2, VPS11, CELSR3, RP11-100G15.12, TSSK1B, IGHG4, OR4A46P, CCDC57, MAZ, RP11-1212A22.1, MBL3P, AC007389.1, KLRD1, ZNF705A, UBR4, DOT1L, UBA1, FAM91A1, RP11-192I24.1, DDX3X,
IFITM4P, NLRP3P1, KIF21B, PKD1P1, RP11-215A19.2, LIMD1, TNFRSF11B, C3orf85, CDK3, LA16C-60H5.7, AC024560.3, RP11-455G16.1, DLG5, AGRN, RP11-153M7.3, RBM5, MATR3, XXBAC-BPG181B23.6, REG3A, AC010412.1, AC022405.1, DNM1P46, OPRD1, CTNND1, SGSM2,
IGSF3, BMS1P1, GPR50, ST3GAL1P1, CEACAM20, OR6E1P, SDK1, GJB4, LENG8, SCAMP1, KYNU, RP11-392E22.5, SLC34A3, PDZK1P1, MEIS3, OR2C3, SAA2-SAA4, BMS1P21, TP53TG3D, RP11-84A14.6, RP11-384K6.6, WDR90, CSMD2, RP11-536C10.3, ZNF536,
HTRA4, LRRC37A4P, TRPV3, ACOT11, PRRC2A, AC055876.1, C1QTNF6, ZNF445, CCDC180, RP11-1223D19.2, MRPL42, SLC35E2B, SUGP2, ZC3H11D, RP11-672F9.1, RP5-944M2.4, RP11-496I2.5, RP11-100G15.10, PRDM5, C1QTNF3-AMACR, ACSM4, MOV10, SON, GPR39, TP53TG3,
GSDMB, PLCG1, UBE4A, IGHG2, RP11-216N14.7, AC004945.1, SMURF1, ERVW-1, SHLD2P1, GPR79P, CCSER1, ADCY6, MBL1P, CFAP69, RP1-73A14.1, EPG5, AC073333.1, AC068279.3, RPSAP35, WDR6, MTCL2, TSSK5P, OBSCN, GPATCH2L, RP11-369J21.13,
SP8, BMS1P7, TRPC5OS, CCDC93, RP11-106M3.2, TBC1D3B, VASH1, CUL9, RPL7, CCDC136, AL589743.1, LLGL1, AACS, TCAP, TET3, CCDC14, CUL7, TRAPPC3L, WDPCP, RP11-69H7.2, OR5BT1P, RNF213, SPINK7, CLDN34, CATSPERB,
TNRC18, MAPK13, TRIO, TBCD, PCDHB19P, ANKHD1, RP4-809F18.1, RGL4, RP11-343C2.9, ADGRF1, MICAL3, IGSF9B, GRIFIN, SNX18P3, YTHDF3, SMIM18, IGFL4, C4BPB, C11orf97, FAM91A3P, FCRL5, ENPP7P3, XX-CR54.1, IGLON5, NPIPA1,
LYG2, HMGCS1, GTPBP2, ADAMTS10, FNBP4, TSC2, RNASE2, HTN1, CTD-2285G11.1, SLC9A3, NPLOC4, ARL10, SSPOP, RNASE3, SOX9, MPDZ, TAL2, MIR9-1HG, SPAG9, CCDC85C, GRIP2, RP11-249L12.1, RAI1, PLXNA3, PLEC
